# abnormal forced expiratory flow rates

Organism: Mus musculus
Source: Mouse Genome Informatics, Mammalian Phenotype annotations of single-gene genotypes

anomaly in the rates of airflow during forced vital capacity determination

Genes whose perturbation gives this phenotype (3):
- Fgf10 (fibroblast growth factor 10): Fgf10<tm1Ska>/Fgf10<+> PMID:21742743
- Hmgn5 (high-mobility group nucleosome binding domain 5): Hmgn5<tm1.2Mbus>/Hmgn5<tm1.2Mbus> PMID:23620591; Hmgn5<tm1.2Mbus>/Y PMID:23620591
- Ticam1 (TIR domain containing adaptor molecule 1): Ticam1<Lps2>/Ticam1<Lps2> PMID:26015500

Identifier: MP:0002297
Parent terms: is a abnormal respiratory function
